Organism: Caenorhabditis elegans
Source: WormEnrichr library Anatomic Associations WormBase 2018
Set type: genes associated with an anatomical structure

Genes (110):
- tba-9 (Tubulin alpha chain)
- mgl-3 (G-protein coupled receptors family 3 profile domain-containing protein)
- pkc-2 (Protein kinase C;Protein kinase C-like 2)
- srsx-3 (G-protein coupled receptors family 1 profile domain-containing protein)
- tbb-4 (Tubulin beta-4 chain)
- mir-34 (ncRNA)
- gcy-29 (Receptor-type guanylate cyclase gcy-29)
- die-1 (C2H2-type domain-containing protein)
- dkf-2 (Serine/threonine-protein kinase dkf-2)
- mut-7 (Exonuclease mut-7)
- nlp-1 (Neuropeptide-like protein 1)
- cng-3 (Cyclic nucleotide-binding domain-containing protein)
- sre-4 (Serpentine Receptor, class E (Epsilon))
- gcy-14 (Receptor-type guanylate cyclase gcy-14)
- bra-1 (MYND-type domain-containing protein)
- gcy-12 (Receptor-type guanylate cyclase gcy-12)
- nhr-36 (Nuclear hormone receptor E75)
- ins-32 (INSulin related)
- plc-1 (1-phosphatidylinositol 4,5-bisphosphate phosphodiesterase epsilon-1;Phosphoinositide phospholipase C)
- C39D10.5 ('chromo' domain containing protein)
- str-199 (Serpentine receptor class r-10)
- fozi-1 (Formin-homology and zinc finger domains protein 1)
- kvs-1 (BTB domain-containing protein)
- unc-2 (Voltage-dependent calcium channel type A subunit alpha-1)
- hpl-2 (Chromobox protein homolog hpl-2)
- kin-29 (Serine/threonine-protein kinase kin-29)
- mls-2 (Homeobox protein mls-2)
- aho-3 (Alpha/beta hydrolase domain-containing protein aho-3)
- unc-43 (Calcium/calmodulin-dependent protein kinase II association-domain domain-containing protein;Calcium/calmodulin-dependent protein kinase type II)
- inx-19 (Innexin-19)
- mxl-3 (Protein mxl-3)
- nlp-57 (Neuropeptide-Like Protein)
- odr-3 (Guanine nucleotide-binding protein alpha-17 subunit)
- gcy-20 (Receptor-type guanylate cyclase gcy-20)
- sox-2 (HMG box domain-containing protein;Transcription factor sox-2)
- osm-9 (Ion transport domain-containing protein)
- rgs-3 (RGS domain-containing protein;Regulator of G-protein signaling rgs-3)
- egl-19 (Voltage-dependent L-type calcium channel subunit alpha)
- che-6 (Cyclic nucleotide-binding domain-containing protein)
- ceh-36 (Homeobox protein ceh-36)
- nssp-62 (Neuropeptide-Like Protein)
- nsy-1 (Mitogen-activated protein kinase kinase kinase nsy-1;mitogen-activated protein kinase kinase kinase)
- slo-1 (BK channel;Calcium-activated potassium channel slo-1)
- arr-1 (Beta-arrestin arr-1)
- egl-30 (Guanine nucleotide-binding protein subunit alpha)
- tbx-2 (T-box protein 2)
- slo-2 (RCK N-terminal domain-containing protein)
- jbts-14 (Transmembrane protein 237 homolog)
- ttx-7 (Inositol monophosphatase ttx-7)
- cng-2 (Cyclic nucleotide-binding domain-containing protein)
- mir-124 (ncRNA)
- daf-25 (Dauer abnormal formation protein 25)
- unc-104 (Kinesin-like protein unc-104)
- odr-8 (Ufm1-specific protease)
- olrn-1 (G_PROTEIN_RECEP_F1_2 domain-containing protein)
- oig-8 (Ig-like domain-containing protein)
- age-1 (Phosphatidylinositol 3-kinase age-1)
- flp-4 (FMRF-Like Peptide)
- tax-2 (Cyclic nucleotide-binding domain-containing protein)
- nlp-7 (Neuropeptide-like protein 7)
- nrde-3 (Nuclear RNAi defective-3 protein)
- gpa-13 (Guanine nucleotide-binding protein alpha-13 subunit)
- pef-1 (Serine/threonine-protein phosphatase with EF-hands pef-1)
- sra-13 (Serpentine receptor class alpha-13)
- riok-1 (Serine/threonine-protein kinase RIO1)
- egl-2 (Potassium voltage-gated channel protein eag)
- kqt-3 (Potassium voltage-gated channel subfamily KQT member 1)
- cank-26 (Cilia- and flagella-associated protein 157)
- srd-17 (Serpentine Receptor, class D (Delta))
- K07C11.10 (BBSome-interacting protein 1)
- kap-1 (Kinesin-associated protein)
- srab-16 (Serpentine Receptor, class AB (Class A-like);Transposase)
- pkc-1 (Protein kinase C;Protein kinase C-like 1B)
- ncs-1 (Neuronal calcium sensor 1)
- eat-4 (Major facilitator superfamily (MFS) profile domain-containing protein;putative vesicular glutamate transporter eat-4)
- sri-14 (Serpentine Receptor, class I)
- dsc-1 (Homeobox protein dsc-1)
- shn-1 (Protein shank)
- odr-4 (Odorant response abnormal protein 4)
- srtx-1 (G-protein coupled receptors family 1 profile domain-containing protein)
- ace-2 (Carboxylic ester hydrolase)
- arrd-4 (Arrestin C-terminal-like domain-containing protein)
- gpa-2 (Guanine nucleotide-binding protein alpha-2 subunit)
- ins-26 (INSulin related)
- nphp-1 (Nephrocystin-1-like protein)
- coel-1 (Tubulin-specific chaperone cofactor E-like protein)
- calf-1 (CAlcium channel Localization Factor)
- tax-6 (Serine/threonine-protein phosphatase 2B catalytic subunit)
- odr-1 (guanylate cyclase)
- crh-1 (CREB homolog crh-1)
- ins-22 (putative insulin-like peptide alpha-type 2)
- ncx-4 (Sodium/calcium exchanger membrane region domain-containing protein)
- pitp-1 (DDHD domain-containing protein)
- mps-1 (MiRP K channel accessory Subunit)
- ncr-1 (NPC intracellular cholesterol transporter 1 homolog 1)
- lin-4 (ncRNA)
- ins-35 (INSulin related)
- egl-4 (cGMP-dependent protein kinase;cGMP-dependent protein kinase egl-4)
- npr-15 (Neuropeptide receptor 15)
- mir-71 (ncRNA)
- str-2 (Serpentine receptor class r-10)
- dac-1 (Dachshund homolog dac-1)
- nsy-4 (Clc-like protein)
- daf-41 (Co-chaperone protein daf-41)
- gpa-3 (Guanine nucleotide-binding protein alpha-3 subunit)
- elt-2 (Transcription factor elt-2)
- nsy-7 (Transcription factor nsy-7)
- vdac-1 (putative voltage-dependent anion-selective channel)
- Y55D5A.1 (Mediator complex subunit 8)
- osm-3 (Osmotic avoidance abnormal protein 3)

Set: AWCL(WBbt:0003827)
